Organism: Danio rerio
Source: Alliance of Genome Resources curated wild-type expression
Aspect: zebrafish anatomy

Genes expressed here (23):
- adra2a (adrenoceptor alpha 2A): (Adult, immunohistochemistry) PMID:18300261
- ca8 (carbonic anhydrase 8 (inactive)): (Adult, RNA in situ) PMID:30862666
- cadm2a (cell adhesion molecule 2a): (Adult, RNA in situ) PMID:18095341
- cadm2b (cell adhesion molecule 2b): (Adult, RNA in situ) PMID:18095341
- cadm3 (cell adhesion molecule 3): (Adult, RNA in situ) PMID:18095341
- cadm4 (cell adhesion molecule 4): (Adult, RNA in situ) PMID:18095341
- cdh6 (cadherin 6): (Adult, RNA in situ) PMID:25612302
- foxp2 (forkhead box P2): (Adult, RNA in situ) PMID:16525940
- gfod1 (Gfo/Idh/MocA-like oxidoreductase domain containing 1): (Adult, RNA in situ) PMID:32197942
- grid2 (glutamate ionotropic receptor delta type subunit 2): (Adult, RNA in situ) PMID:17685489
- grm1b (glutamate metabotropic receptor 1b): (Adult, RNA in situ) PMID:23047810
- grm8a (glutamate metabotropic receptor 8a): (Adult, RNA in situ) PMID:35769333
- grm8b (glutamate metabotropic receptor 8b): (Adult, RNA in situ) PMID:35769333
- kiss1ra (KISS1 receptor a): (Adult, immunohistochemistry) PMID:31471710
- mir34a (microRNA 34a): (Adult, RNA in situ) PMID:17711588
- pcdh17 (protocadherin 17): (Adult, RNA in situ) PMID:25612302
- pcdh19 (protocadherin 19): (Adult, RNA in situ) PMID:25612302
- ppp1r1b (protein phosphatase 1, regulatory (inhibitor) subunit 1B): (Adult, immunohistochemistry) PMID:27540357
- pvalb7 (parvalbumin 7): (Adult, immunohistochemistry) PMID:19371731
- roraa (RAR-related orphan receptor A, paralog a): (Adult, RNA in situ) PMID:17685489
- septin5b (septin 5b): (Adult, RNA in situ) PMID:28261064
- slc2a3a (solute carrier family 2 member 3a): (Adult, RNA in situ) PMID:31507372
- th (tyrosine hydroxylase): (Adult, immunohistochemistry) PMID:27540357

Further genes annotated to more specific terms (17):
- etv5b (ETS variant transcription factor 5b)
- hemgn (hemogen)
- slc17a7a (solute carrier family 17 member 7a)
- mdkb (midkine b)
- st8sia2 (ST8 alpha-N-acetyl-neuraminide alpha-2,8-sialyltransferase 2)
- septin8a (septin 8a)
- septin8b (septin 8b)
- ucp3 (uncoupling protein 3)
- hcrt (hypocretin neuropeptide precursor)
- st8sia4 (ST8 alpha-N-acetyl-neuraminide alpha-2,8-sialyltransferase 4)
- slc25a27 (solute carrier family 25 member 27)
- reln (reelin)
- pmch (pro-melanin-concentrating hormone)
- ucp2 (uncoupling protein 2)
- ucp1 (uncoupling protein 1)
- slc25a14 (solute carrier family 25 member 14)
- fgf8a (fibroblast growth factor 8a)

Structure: medial octavolateralis nucleus
Lateral line sensory nucleus located in the cerebellum that processes sensory input from the lateral line.
Identifier: ZFA:0000291
Synonyms: intermediate octavolateral nucleus; medial octavolateralis nuclei
Parent terms: is a lateral line sensory nucleus; part of cerebellum
Child terms with annotated genes: cerebellar crest (19)
